microRNA set: nuclear receptor binding
Species: Mus musculus
Database: miEAA, miRPathDB GO Molecular function mature

microRNAs (11):
mmu-let-7a-5p, mmu-miR-135a-5p, mmu-miR-135b-5p, mmu-miR-23a-3p, mmu-miR-23b-3p, mmu-miR-503-5p, mmu-miR-5104, mmu-miR-511-5p, mmu-miR-532-5p, mmu-miR-582-5p, mmu-miR-590-5p
